regulation of root development (GO:2000280)
Arabidopsis thaliana, miEAA, GO Annotations indirect mature

microRNAs (1):
- ath-miR163
